Organism: Homo sapiens
Source: Enrichr library Rare Diseases GeneRIF ARCHS4 Predictions
Set type: genes associated with a disease
Resource: https://www.ncbi.nlm.nih.gov/gene/about-generif

Genes (200):
DNAAF1, IFT140, C6orf118, TMEM231, C1orf87, ABCA13, DNAI1, ODAD3, SPAG8, CFAP70, CFAP90, LRRC23, CCDC187, CCDC39, CFAP46, RSPH10B, LRRC71, CR392000.1, TUBA4B, CCDC40, DNAAF3, CXCL17, KIF19, DNAH6, MARCHF10,
SPAG6, CCDC17, DNAH5, CFAP73, ROPN1L, ZBBX, SPEF1, SPATA18, AK7, CFAP44, CDHR4, FOXJ1, CLXN, IFT172, CFAP57, DTHD1, CFAP45, EFHB, CFAP184, RFX3, C11orf97, AK8, DYNLRB2, LOC102723475, TPPP3,
RSPH4A, CROCC2, DCDC2B, MAPK15, SLC44A4, RP11-467J12.4, FANK1, CIBAR2, NPHP1, TEKT1, CC2D2A, ODAD2, CFAP53, ECT2L, CFAP221, TSPAN1, CFAP276, CIMIP1, TOGARAM2, EFHC1, DRC7, DNAH11, DNAJA4, CYP2F1, SAXO2,
MAP3K19, DRC9, NEK10, HOATZ, ALDH3B1, TSPAN19, RSPH1, TMEM190, TIPE1, NHLRC4, ADGB, STOML3, TSNAXIP1, PRR29, NWD1, CIMIP2B, CFAP157, PLEKHG7, DNAH2, CABCOCO1, GSTA2, PIERCE1, FAM81B, CFAP77, APOBEC4,
SNTN, CFAP91, RP1, SEC14L3, CLIC6, CFAP263, ERICH3, CACNG6, CCDC146, MS4A8, DYNLT5, DUOX1, CNGA4, TTC21A, BBOF1, CAPSL, DRC3, RABL2A, DNAH12, CFAP65, GAS2L2, DNAH9, CYP4B1, DNALI1, MUC15,
CAPS, ECRG4, BAIAP3, DYDC2, NSUN7, MSMB, RIBC1, VWA3A, WDR38, CROCC, CCDC74B, TTC29, SPA17, DRC1, TMEM232, LRRC43, CFAP43, DRC2, MORN5, NEK11, ZMYND10, WFDC2, C7orf57, VWA3B, DNAI3,
ODAD1, DNAH7, LDLRAD1, CHST9, ANKRD66, ODAD4, CCDC33, TTLL9, TTLL10, TEKT2, C11orf16, DZIP1L, CCDC78, CD164L2, SPEF2, SCGB3A1, DNAH10, ATP2C2, CFAP126, UBXN10, CETN2, FHAD1, ARMC3, LRRC10B, BPIFB1,
MDH1B, CIMAP3, CFAP100, CDHR3, AGBL2, WFDC6, CFAP144, CCDC190, SCGB1A1, CCDC60, LRRC46, TCTN1, PLEKHS1, FRMPD2, DNAI2, SAXO4, DNAH3, TEKT4, CFAP52, HYDIN, CRACDL, FAM216B, CYP2B7P, CFAP141, CFAP206

Gene list: Cranioectodermal dysplasia
